Organism: Homo sapiens
Source: Harmonizome dataset GO Molecular Function Annotations 2023
Set type: molecular function
Association: gene-molecular function associations from curated gene annotations
Measurement: association by literature curation

Genes (7):
BRD4, COX7A2L, HNRNPU, LEO1, PCIF1, SCAF4, SCAF8

Set: RNA polymerase II C-terminal domain binding
Link: http://amigo.geneontology.org/amigo/term/GO:0099122
